Gene list: PMC4011666 F7
Species: Homo sapiens
Database: Enrichr library PFOCR Pathways 2023
Study: PMC4011666
Set type: genes read from a pathway figure of a published paper
Resource: https://pfocr.wikipathways.org/

Genes (9):
- BMP2 (bone morphogenetic protein 2)
- BMP4 (bone morphogenetic protein 4)
- BMP7 (bone morphogenetic protein 7)
- FGF17 (fibroblast growth factor 17)
- FGF18 (fibroblast growth factor 18)
- FGF8 (fibroblast growth factor 8)
- SMAD1 (SMAD family member 1)
- SMAD4 (SMAD family member 4)
- SMAD5 (SMAD family member 5)
